PMC1502396 F1
Homo sapiens, Enrichr library PFOCR Pathways 2023

Study: PMC1502396
Set type: genes read from a pathway figure of a published paper
Resource: https://pfocr.wikipathways.org/

Genes (9):
- AR (androgen receptor)
- BAD (BCL2 associated agonist of cell death)
- ERBB2 (erb-b2 receptor tyrosine kinase 2)
- ERBB3 (erb-b2 receptor tyrosine kinase 3)
- GRB2 (growth factor receptor bound protein 2)
- GSK3B (glycogen synthase kinase 3 beta)
- JUN (Jun proto-oncogene, AP-1 transcription factor subunit)
- MDM2 (MDM2 proto-oncogene)
- SHE (Src homology 2 domain containing E)
